Organism: Macaca mulatta
Source: Gene Ontology annotations
Aspect: molecular function
Further genes annotated only to more specific terms: 680
Evidence codes: IBA biological aspect of ancestor; IEA electronic annotation

Genes annotated directly (3):
- PGAP3 (post-GPI attachment to proteins phospholipase 3): enables, IBA; IEA
- IAH1 (isoamyl acetate hydrolyzing esterase 1 (putative)): enables, IBA; IEA
- LDAH (lipid droplet associated hydrolase): enables, IBA

Genes annotated directly: enables, IEA (29):
AOAH EXO1 LIPA GDPD2 LIPK LIPM LIPJ ACY3 INPP4A TATDN2 LPL LIPN GDPD4 PLB1 GDPD5 TATDN1 TATDN3 NOCT FAN1 INPP4B PTER ESD ERCC5 LYPLAL1 DBR1
LIPF PGAP1 ASPA FEN1

GO term: hydrolase activity, acting on ester bonds
Catalysis of the hydrolysis of any ester bond.
Identifier: GO:0016788
Synonyms: esterase activity
Parent terms: is a hydrolase activity
Child terms with annotated genes: single-stranded DNA endonuclease activity (11); ribonuclease MRP activity (1); exonuclease activity (74); sulfuric ester hydrolase activity (18); lipase activity (131); thiolester hydrolase activity (45); DNA endonuclease activity, producing 5'-phosphomonoesters (14); DNA endonuclease activity, producing 3'-phosphomonoesters (8); RNA endonuclease activity producing 5'-phosphomonoesters, hydrolytic mechanism (48); double-stranded RNA-specific ribonuclease activity (3); deoxyribonuclease (pyrimidine dimer) activity (2); phosphoric ester hydrolase activity (366); flap endonuclease activity (9); carboxylic ester hydrolase activity (143); N-acetyltaurine hydrolase activity (1); double-stranded DNA endonuclease activity (1)
